# neurodevelopmental disorder with spasticity, hypoplasia of the corpus callosum, and recurrent infections

Organism: Drosophila melanogaster
Source: Alliance of Genome Resources disease annotations
Evidence codes: IEA electronic annotation

An autosomal recessive intellectual developmental disorder that is characterized by global developmental delay apparent from infancy, failure to thrive with poor overall growth, delayed walking or inability to walk, and severe to profoundly impaired intellectual development with absent or poor speech, and that has material basis in homozygous mutation in the EIPR1 gene on chromosome 2p25.

Associated genes (1):
- CG10646 (uncharacterized protein): implicated via orthology, IEA based on EIPR1 (Hsa)

Identifier: DOID:0081465
Parent terms: is a autosomal recessive intellectual developmental disorder
